Pathway: ErbB4 signaling events
Species: Rattus norvegicus
Database: NCI-Nature Pathway Interaction Database, Enrichment Map gene sets
Note: members projected from human orthologs

Genes (32):
- Adam17 (ADAM metallopeptidase domain 17)
- Btc (betacellulin)
- Cbfa2t3 (CBFA2/RUNX1 partner transcriptional co-repressor 3)
- Dlg4 (discs large MAGUK scaffold protein 4)
- Erbb2 (erb-b2 receptor tyrosine kinase 2)
- Erbb4 (erb-b2 receptor tyrosine kinase 4)
- Ereg (epiregulin)
- Fyn (FYN proto-oncogene, Src family tyrosine kinase)
- Grb2 (growth factor receptor bound protein 2)
- Grin2b (glutamate ionotropic receptor NMDA type subunit 2B)
- Hbegf (heparin-binding EGF-like growth factor)
- Itch (itchy E3 ubiquitin protein ligase)
- Jak2 (Janus kinase 2)
- Lrig1 (leucine-rich repeats and immunoglobulin-like domains 1)
- Mapk1 (mitogen activated protein kinase 1)
- Mapk3 (mitogen activated protein kinase 3)
- Mdm2 (MDM2 proto-oncogene)
- Nedd4 (NEDD4 E3 ubiquitin protein ligase)
- Nrg1 (neuregulin 1)
- Nrg2 (neuregulin 2)
- Nrg3 (neuregulin 3)
- Nrg4 (neuregulin 4)
- Pik3cb (phosphatidylinositol-4,5-bisphosphate 3-kinase, catalytic subunit beta)
- Pik3r1 (phosphoinositide-3-kinase regulatory subunit 1)
- Prl (prolactin)
- Prlr (prolactin receptor)
- Shc1 (SHC adaptor protein 1)
- Stat5a (signal transducer and activator of transcription 5A)
- Stat5b (signal transducer and activator of transcription 5B)
- Tab2 (TGF-beta activated kinase 1/MAP3K7 binding protein 2)
- Wwox (WW domain-containing oxidoreductase)
- Wwp1 (WW domain containing E3 ubiquitin protein ligase 1)
